Relations of Homo sapiens POGK in curated interaction databases, through Pathway Commons

POGK interacts with APP (BioGRID) [PMID 21832049]; ARL2BP (BioGRID) [PMID 33961781]; ARPC1B (IntAct/BioGRID) [PMID 26186194, 28514442, 33961781]; CBX3 (BioGRID) [PMID 34079125]; CCNDBP1 (IntAct/BioGRID) [PMID 26186194, 28514442, 33961781]; CUL3 (BioGRID) [PMID 35563538]; DDA1 (BioGRID) [PMID 37689310]; EEF1AKMT2 (BioGRID) [PMID 33961781]; ELAVL1 (BioGRID) [PMID 19322201]; HSP90AA1 (BioGRID) [PMID 22939624]; HSP90AB1 (IntAct) [PMID 22939624]; NAA11 (BioGRID) [PMID 33961781]; NPAS1 (BioGRID) [PMID 33961781]; PLEKHG7 (BioGRID) [PMID 33961781]; PTGES3 (BioGRID) [PMID 33961781]; QKI (BioGRID) [PMID 33961781]; RFXANK (BioGRID) [PMID 33961781]; S100P (BioGRID) [PMID 33961781]; STUB1 (BioGRID) [PMID 35831314]; TCEAL1 (IntAct/BioGRID) [PMID 26186194, 28514442, 33961781]; TRIM11 (IntAct/BioGRID) [PMID 28514442, 33961781]; TRIM28 (IntAct/BioGRID) [PMID 28514442, 29955894, 31753913, 33961781, 35271311]; UBXN6 (BioGRID) [PMID 33961781]; UCHL3 (IntAct/BioGRID) [PMID 21900206]; WEE1 (BioGRID) [PMID 35271311].
POGK interacts with ZNF333 (BioGRID) [PMID 33961781]; ZNF44 (BioGRID) [PMID 33961781]; ZRANB1 (BioGRID) [PMID 35944360].